Organism: Homo sapiens
Source: MSigDB 2026.2.Hs, GO biological process

Members (79):
ADORA2A, BAIAP3, BGLAP, CACNA1B, CACNB4, CALM3, CAMK2A, CASK, CDK5, CHRNA3, CHRNB4, CSPG5, DTNBP1, DVL1, DYSF, FBXL20, FBXO45, FER1L5, FMR1, GGCX, GNAO1, GPER1, GPR151, GPR158, HCRT,
KCNMB4, KMO, LRRK2, MCTP1, MCTP2, MEF2C, MICU3, MYOF, NLGN1, NPY, OTOF, P2RX1, P2RY1, PNKD, PPFIA2, PPP3CA, PREPL, PRKCB, PRKCG, PRKN, RAB3A, RAB3GAP1, RAB5A, RAP1A, RAP1B,
RAP1BL, RIMS1, RIMS2, RIMS3, RIMS4, SEPTIN5, SLC18A3, SLC30A1, SLC38A2, SLC4A8, SNAPIN, SNCAIP, STX1A, STX1B, STXBP1, SV2B, SV2C, SYN1, SYT1, SYT11, SYT13, SYT2, SYT4, SYT5, SYT8,
TACR2, TSPOAP1, VPS18, WNT7A

Gene list: GOBP_REGULATION_OF_NEUROTRANSMITTER_SECRETION
regulation of neurotransmitter secretion
Exact source: GO:0046928
